Organism: Mus musculus
Source: Gene Ontology annotations
Aspect: biological process
Evidence codes: IBA biological aspect of ancestor; IEA electronic annotation; IMP mutant phenotype; ISO sequence orthology; ISS sequence or structural similarity

Genes annotated directly (17):
- Ccdc39 (coiled-coil domain containing 39): involved in, ISS; IEA; ISO
- Ccdc40 (coiled-coil domain containing 40): involved in, ISS; ISO
- Cfap57 (cilia and flagella associated protein 57): acts upstream of or within, IMP PMID:36752199
- Daw1: involved in, IBA; IEA
- Dnaaf1: involved in, IEA; ISO
- Dnaaf10: involved in, ISS
- Dnaaf11: involved in, ISS; IEA; ISO
- Dnaaf19: involved in, IEA; ISO
- Dnaaf2: involved in, IEA; ISS; IBA; ISO
- Dnaaf3: involved in, IEA; ISS; IBA; ISO
- Dnaaf6: involved in, IEA; ISO
- Dnaaf6rt: acts upstream of or within, IMP (occurs in spermatocyte) PMID:24421334; IMP (occurs in spermatid) PMID:24421334 | involved in, IEA; ISS; IBA; ISO
- Dnai4: involved in, IMP PMID:30060180
- Drc1 (dynein regulatory complex subunit 1): involved in, IEA; ISS; IBA; ISO
- Drc2 (dynein regulatory complex subunit 2): involved in, IEA; IBA
- Spag1 (sperm associated antigen 1): involved in, ISS
- Ttc12 (tetratricopeptide repeat domain 12): involved in, ISS; IBA; IEA; ISO

Further genes annotated to more specific terms (27):
Dnah7c, Ccdc63, Clxn, Dnah2, Dnah7a, Zmynd10, Cfap100, Dnaaf5, Odad2, Dnaaf4, Odad3, Odad4, Dnah1, Dnai2, Dnai1, Tekt2, Dnhd1, Dnah3, Cfap73, Dnah17, Dnah8, Dnai3, Dnal1, Dnah5, Odad1,
Dnah12, Dnah7b

GO term: axonemal dynein complex assembly
The aggregation, arrangement and bonding together of a set of components to form an axonemal dynein complex, a dynein complex found in eukaryotic cilia and flagella, in which the motor domain heads interact with adjacent microtubules to generate a sliding force which is converted to a bending motion.
Identifier: GO:0070286
Synonyms: dynein arm assembly
Parent terms: is a protein-containing complex assembly; part of axoneme assembly
Child terms with annotated genes: outer dynein arm assembly (22); inner dynein arm assembly (23)
